Kinome_3022
Homo sapiens, DSigDB

Evidence: kinase inhibitor profiling, Roche panel

Targets (3):
- MAPK8 (mitogen-activated protein kinase 8): Ki 3.98107 nM
- MAPK9 (mitogen-activated protein kinase 9): Ki 12.5893 nM
- MAPK10 (mitogen-activated protein kinase 10): Ki 2.51189 nM
